Organism: Homo sapiens
Source: Harmonizome dataset HPO Gene-Disease Associations
Set type: phenotype
Association: gene-phenotype associations by mapping disease genes to disease phenotypes
Measurement: association by data aggregation

Genes (9):
SUFU, FAT4, PTCH2, LBR, PTCH1, FLNA, SHOX, DCHS1, GLI3

Gene set: aplasia/hypoplasia of the 4th metacarpal
Aplasia or Hypoplasia affecting the 4th metacarpal. (Human Phenotype Ontology, HP_0010042)
Link: http://compbio.charite.de/hpoweb/showterm?id=HP:0010042
